# GO0045334 clathrin coated endocytic vesicle

Organism: Homo sapiens
Source: miEAA, miRWalk GO mature

microRNAs (17):
- hsa-miR-130a-3p
- hsa-miR-320a-3p
- hsa-miR-324-3p
- hsa-miR-145-5p
- hsa-miR-335-5p
- hsa-miR-22-3p
- hsa-miR-30b-5p
- hsa-miR-615-3p
- hsa-miR-193b-3p
- hsa-miR-92a-3p
- hsa-miR-124-3p
- hsa-miR-143-3p
- hsa-miR-155-5p
- hsa-miR-760
- hsa-miR-30d-5p
- hsa-miR-93-5p
- hsa-let-7b-5p
